Zbtb7b
Mus musculus, miEAA, miRTarBase mature

microRNAs (7):
- mmu-miR-362-3p
- mmu-miR-466f-3p
- mmu-miR-466i-3p
- mmu-miR-329-3p
- mmu-miR-466q
- mmu-miR-669f-3p
- mmu-miR-467f
